Organism: Macaca mulatta
Source: Gene Ontology annotations
Aspect: molecular function
Evidence codes: IBA biological aspect of ancestor; IEA electronic annotation

Genes annotated directly (4):
- MOCOS: enables, IEA
- MTARC1 (mitochondrial amidoxime reducing component 1): enables, IEA; IBA
- MTARC2 (mitochondrial amidoxime reducing component 2): enables, IEA
- SUOX (sulfite oxidase): enables, IEA

GO term: molybdenum ion binding
Binding to a molybdenum ion (Mo).
Identifier: GO:0030151
Synonyms: Mo ion binding; molybdenum binding
Parent terms: is a transition metal ion binding
